HSPA2 (Homo sapiens): relations recorded in MSigDB transcription factor motif sets

HSPA2 has its expression controlled by CDC5L; FOXJ1; FOXO4.